Organism: Mus musculus
Source: MSigDB 2026.2.Mm, Mammalian Phenotype Ontology

Members (12):
Adnp2, Aire, Cited2, Cox6b1, Gli3, Mogs, Nr5a1, Osr1, Pbx1, Pomc, Wdr11, Wt1

Gene list: MP_ABSENT_ADRENAL_GLAND
absence of the pair of endocrine glands located above the kidney that are responsible for steroid hormone secretion from the cortex and neurotransmitter (such as epinephrine and norepinephrine) secretion from the medulla
Exact source: MP:0005313
